GO term: zinc ion transmembrane transport
Species: Drosophila melanogaster
Database: Gene Ontology annotations
Description: A process in which a zinc II ion is transported from one side of a membrane to the other by means of some agent such as a transporter or pore.
Identifier: GO:0071577
Synonyms: zinc II ion transmembrane transport; zinc ion membrane transport; zinc transmembrane transport
Parent terms: is a zinc ion transport; is a monoatomic cation transmembrane transport
Child terms with annotated genes: zinc ion import into organelle (1); zinc ion import across plasma membrane (7)
Aspect: biological process
Evidence codes: IBA biological aspect of ancestor; IEA electronic annotation; IGI genetic interaction; IMP mutant phenotype; TAS traceable author statement

Genes annotated directly (11):
- Catsup (Catecholamines up): involved in, TAS PMID:38670102; IBA
- foi (fear-of-intimacy): involved in, IMP PMID:37069617
- Trpm (Transient receptor potential cation channel, subfamily M): involved in, IEA
- Zip42C.1 (Zinc/iron regulated transporter-related protein 42C.1): involved in, IGI with foi PMID:37069617
- Zip99C (Zinc/iron regulated transporter-related protein 99C): involved in, IBA
- ZnT33D (Zinc transporter 33D): involved in, IBA; IEA
- ZnT35C (Zinc transporter 35C): involved in, IGI with Zip71B PMID:28196538; IBA; IEA
- ZnT41F (Zinc transporter 41F): involved in, IBA; IEA
- ZnT49B (Zinc transporter 49B): involved in, IEA
- ZnT63C (Zinc transporter 63C): involved in, IGI with ZnT77C PMID:24063361; IGI with foi PMID:37069617; IBA
- ZnT77C (Zinc transporter 77C): involved in, IMP PMID:24063361; IBA

Further genes annotated to more specific terms (6):
Zip42C.2, Zip48C, Zip71B, Zip88E, Zip89B, ZnT86D
